Organism: Homo sapiens
Source: Enrichr library PFOCR Pathways 2023
Set type: genes read from a pathway figure of a published paper
Resource: https://pfocr.wikipathways.org/

Genes (9):
BAX, CASP3, CASP9, FADD, FAS, JUN, JUND, TRADD, TRAF2

Gene list: PMC3929010 F12
Study: PMC3929010
